Organism: Mus musculus
Source: CellMarker 2.0
Tissue: Skin
Condition: normal

Marker genes (3):
- Lyve1 (lymphatic vessel endothelial hyaluronan receptor 1): experiment (PMID 33934370)
- Pdpn (podoplanin): experiment (PMID 33934370)
- Prox1‐GFP: experiment (PMID 33934370)

Cell type: Lymphocyte, Skin
Cell Ontology: CL:0000542
Papers: Transcription factor FOXP2 is a flow‐induced regulator of collecting lymphatic vessels. The EMBO journal 2021 (PMID 33934370)
